microRNA set: tau-protein kinase activity
Species: Homo sapiens
Database: miEAA, miRPathDB GO Molecular function mature

microRNAs (13):
- hsa-miR-1246
- hsa-miR-135a-5p
- hsa-miR-144-5p
- hsa-miR-148a-3p
- hsa-miR-26a-5p
- hsa-miR-3162-3p
- hsa-miR-425-5p
- hsa-miR-501-5p
- hsa-miR-519a-3p
- hsa-miR-519b-3p
- hsa-miR-519c-3p
- hsa-miR-9-5p
- hsa-miR-96-5p
